Organism: Homo sapiens
Source: Human Protein Atlas

Genes (392):
SEPTIN11, KNSTRN, CETN2, IST1, INCENP, RCC2, RAD21, SYCP1, WEE1, HAUS3, CENPS, HAUS6, RPS3, CNTRL, TSG101, LIG1, SIRT2, CCDC66, SMC5, TTC28, GPSM2, NUF2, SPAST, JTB, CCNK,
USP44, MAD2L1, SNX9, CCNG1, MTCL1, CCNE1, ARPP19, KLHL42, CLTA, NEK6, LMLN, NEDD1, CDK4, NEK3, EVI5, DYNLT3, AURKB, ZNF16, SEPTIN6, CUZD1, CCNT1, MAU2, MAEA, HAUS8, SPOUT1,
TENT4B, CHFR, CCNA2, PARD3B, CHMP3, ZWILCH, SEPTIN12, CDC25A, MIS12, CCSAP, HELLS, CDC26, ZFYVE19, KIF11, ANKRD53, CENPV, NEK1, ERCC6L, CLASP2, CEP63, SKA2, CSNK1A1, DCTN1, HAUS5, CCND1,
DCLRE1A, SPAG5, BOD1, KIFC1, NCAPD2, EPB41, ANAPC5, CEP164, ABRAXAS2, FBXL7, STAG2, WASL, SEPTIN1, VPS4B, SNX33, SETDB2, MASTL, UBE2S, CDT1, ARL8B, MAD1L1, NSUN2, ZNRD2, NRDE2, RECQL5,
STOX1, PARD6A, CLTC, MITD1, TIMELESS, EML4, RAN, CNTROB, DYNC1H1, SPC25, GNAI3, BOD1L2, MIS18A, RUVBL1, FZR1, RNF8, CENPX, MARK4, PPP1CB, TIPIN, SEPTIN7, HAUS1, GNAI2, CDK20, NSMCE2,
NUSAP1, ZFYVE26, CDC16, OIP5, KIF2A, AURKA, CTDP1, CD2AP, NCAPG, CHMP1B, LRRCC1, NR3C1, SGO2, SPICE1, SEPTIN14, KIF2C, LATS1, SEPTIN3, ARHGEF2, PTTG1, LZTS2, CDK1, VPS4A, NEK4, PRKCE,
BECN1, DIS3L2, PPP2R2D, ARF6, TRIOBP, CDCA8, CDCA3, BRSK2, CCNY, KMT5A, KIF2B, ANAPC7, CCNT2, LIG3, HNRNPU, CENPA, RACGAP1, KLHL22, RAB11FIP3, YTHDF2, TERF1, TNKS, DCDC1, NEDD9, HMCN1,
CDC7, CCNB1, CDK6, TEX14, BABAM2, CETN3, SNX18, CDC25B, SAPCD2, KIF13A, ANAPC1, PIK3C3, HMGA2, KLHDC8B, RALA, BIRC6, EML3, PLK5, CCNG2, FIGN, HAUS2, TXNL4A, SYCP3, CDC23, BUB1,
SMC4, MAP9, ECT2, ANXA11, MAD2L2, USP9X, CDCA2, TPPP, AHCTF1, DCTN3, PARD3, DYNLT1, CCND3, E4F1, ENSA, RCC1, USP37, GOLGA2, ANAPC11, BUB3, SKA3, NUP37, CDC14A, CCNB2, SPC24,
SEPTIN4, NCAPH, TACC3, NDC80, NUDC, KATNB1, ANAPC16, SMC1A, SYCP2, CHMP1A, KIF23, UBE2I, KNL1, CDC25C, MAPRE2, EPB41L2, RHOA, ZNF830, RAE1, ANAPC10, ARL8A, SEPTIN10, ITGB3BP, KNTC1, ACTR8,
PPP1CC, MAP10, GNAI1, SYCE1, ANAPC4, PRC1, MIS18BP1, MISP, CLASP1, CKS1B, DYNC1LI1, ANKLE2, SYCE2, LIG4, ATXN10, SEPTIN9, PPP1R1C, CABLES2, CDC20, KATNA1, PSRC1, SACK1D, PIMREG, BUB1B, KLHL9,
CKS2, UBE2C, PLK1, LATS2, CDK3, BIRC5, INTS13, ASPM, CDCA5, SEPTIN5, ENTR1, CENPT, ANAPC15, BORA, CKAP5, CEP55, VRK1, REEP4, CENPF, CCDC124, WAPL, NSL1, CDC6, NEK9, CUL3,
SEH1L, SGO1, HAUS7, NCAPG2, MPLKIP, KIF20B, CENPC, TPX2, ARL3, KIF18B, PDS5A, NDE1, PDS5B, PAFAH1B1, SENP5, REEP3, CENPE, CCND2, CIT, FSD1, PHF13, PELO, PPP1CA, SYCE3, CCNB3,
KLHL18, KLHL13, ZWINT, NCAPD3, DYRK3, USP39, ZNF207, PDCD6IP, INO80, AURKC, SPECC1L, PKN2, CENPW, NEK2, PARD6B, PARD6G, NUMA1, CDK2, CDK14, RALB, PMF1, ANAPC13, TTC19, STAG1, CETN1,
USP16, RGS14, SKA1, HEPACAM2, CINP, CCNO, BRCC3, MTCL2, KLHL21, ZW10, SDE2, TPR, ANAPC2, CIB1, MICAL3, FBXO5, SEPTIN2, CCNE2, CDK7, CHEK2, ZC3HC1, HAUS4, CCNA1, SMC3, CCNF,
CABLES1, POGZ, MAPRE1, ANLN, MCMBP, BABAM1, SMC2, MAPRE3, LLGL2, RBBP8, TACC1, CDK5, SSNA1, NUP43, BIN3, DSN1, SPDL1

Gene class: Cell division
